Organism: Homo sapiens
Source: Enrichr library Enrichr Submissions TF-Gene Coocurrence
Set type: genes that most often occur with a transcription factor in gene lists submitted by users
Resource: http://amp.pharm.mssm.edu/Enrichr

Genes (299):
TFRC, IER3, SACM1L, PABPC1, RPA1, ELOVL6, PDPK1, G3BP1, CSE1L, IDH1, TPI1, P4HB, PSMD14, POLR1C, PSAT1, LDHA, LAP3, HMGB2, CSRP1, RPLP0, RFC5, GPI, RARS1, CCNA2, PSMA4,
FAT1, CYCS, VDAC1, SLC25A5, EIF4EBP1, GLRX, CAB39, CTDSP2, CASP7, DNAJB1, SAT1, SOAT2, EGR1, DNAJA1, CDK4, TSC22D3, STMN1, HIF1A, HSPA8, DUSP4, PKM, ANXA1, S100A10, HSPH1, AURKB,
CDK1, DNPEP, DUSP1, PDLIM1, CD44, RUVBL1, ODC1, PLK1, HMGCR, PSMD12, NPM1, PCNA, EIF4A1, MTHFD2, FYN, INSIG1, CCNB1, EEF1A1, STAT1, GLRX3, PRNP, NOP58, PSMA3, GAPDH, POLR1B,
SDHB, MCM7, FOS, MCM3, H2AZ1, ETS1, FABP5, ERO1A, MCM4, TRAF3, CRELD2, RPS5, HSPE1, FKBP4, TOP2A, ATP5F1B, FANCA, PFN1, POLR1G, CDC20, EIF1, DDX10, PGK1, HOOK1, P4HA2,
DHRS7, TFDP1, CCT7, PARP1, NUP62, IQGAP1, NRIP1, DUSP6, RAI14, NUCLEOLIN, UGDH, RPS24, HMOX1, SYNCRIP, LGALS1, ADM, PSMC2, GADD45A, CCND1, PKN1, AARS1, EIF5A, TXNIP, PAICS, MANF,
YBX1, CEMIP2, TIPARP, HMGCS1, EZH2, BNIP3, DHX15, TUBB6, CCDC86, ID2, PPA1, GARS1, CDK2, NME1, ALDOA, AURKA, HSPB1, PXDN, HSP90B1, NDRG1, BHLHE40, SRSF1, HAT1, DPYSL2, EIF5,
HSPD1, HNRNPD, RRM2, BTG1, XPO1, RPS14, ITM2C, MAP4K4, TJP1, RPS15A, HSP90AA1, CHEK2, HSP90AB1, ZFP36, SLC2A1, HSPA9, DDIT4, ANXA2, CKS2, COXFA4, CDC25A, GRN, RPL5, S100A4, MYC,
JUN, LRIG1, ARF4, KPNB1, RAN, EIF4G1, SMC4, SQOR, DDX21, GTPBP4, CEBPD, CCT2, NFKBIA, SRSF7, HNRNPAB, VDAC3, PRDX1, RANBP1, RRS1, MAD2L1, C1QBP, HNRNPA2B1, NAMPT, TCP1, TRIB1,
RAB31, DNMT1, CSTB, PGM1, MAT2A, CNDP2, ENO1, YWHAZ, TUBB, DNTTIP2, DDOST, EIF4A2, HDAC2, BNIP3L, UBE2C, APP, CCT8, PAFAH1B1, SLC25A4, NUSAP1, FHL2, FEN1, PMAIP1, RFC2, SRSF2,
DDR2, SMNDC1, ASNS, RALB, SMAD3, PSMA5, HES1, FBL, HNRNPC, RGS2, MCM2, HSPA5, MYL12A, KLF6, PIGU, EPRS1, MSH6, NCOA3, PNP, CTSL, CACYBP, PTPN1, FLNB, MRPL41, PPIC,
TXNRD1, MIF, VIM, DNAJB6, PGAM1, GADD45B, CREG1, CHEK1, TIMP2, FDFT1, GNAS, POLR2D, CKS1B, KPNA2, CELSR1, KIF20A, SOCS2, PHGDH, RPN1, CCT3, PSMB2, MRPS7, TAGLN2, HADH, CAT,
EBNA1BP2, PRC1, SQSTM1, BIRC5, MCM6, ACTB, HOOK2, CISD1, MRPS12, CSNK1A1, PDIA6, ATP6V1D, HSPA4, XBP1, GMNN, RPA3, CDKN1A, PITRM1, EXT1, BZW2, PSMA6, SET, PSMB10, CLIC4

Gene set: GTF2E2
